microRNA set: prostaglandin-E synthase activity (GO:0050220)
Species: Rattus norvegicus
Database: miEAA, GO Annotations indirect mature

microRNAs (1):
rno-miR-290
